zinc ion transmembrane transporter activity (GO:0005385)
Mus musculus, miEAA, GO Annotations indirect mature

microRNAs (37):
mmu-miR-466k, mmu-miR-24-3p, mmu-miR-149-5p, mmu-miR-871-5p, mmu-miR-5113, mmu-miR-15a-5p, mmu-miR-1195, mmu-miR-665-3p, mmu-miR-466q, mmu-miR-1187, mmu-miR-466n-3p, mmu-miR-466l-5p, mmu-miR-690, mmu-miR-703, mmu-miR-466a-5p, mmu-miR-466d-5p, mmu-miR-301b-3p, mmu-miR-297a-5p, mmu-miR-7b-5p, mmu-miR-34b-5p, mmu-miR-190a-5p, mmu-miR-30e-5p, mmu-miR-425-5p, mmu-miR-501-3p, mmu-miR-758-3p,
mmu-miR-804, mmu-miR-466i-5p, mmu-miR-466o-3p, mmu-miR-466p-5p, mmu-miR-500-3p, mmu-miR-5101, mmu-miR-466e-5p, mmu-miR-466m-3p, mmu-miR-3089-5p, mmu-miR-9-5p, mmu-miR-26a-5p, mmu-miR-136-5p
